Set: pi3kca
Species: Homo sapiens
Database: Harmonizome dataset GeneRIF Biological Term Annotations
Set type: biological term
Association: gene-biological term associations from literature-supported statements describing functions of genes
Measurement: association by literature curation

Genes (10):
AKT1, AKT3, BRAF, EGFR, JAK2, KRAS, NRAS, PIK3CA, PTEN, TP53
